Organism: Mus musculus
Source: Mouse Genome Informatics, Mammalian Phenotype annotations of single-gene genotypes

Genes whose perturbation gives this phenotype (340):
- Actl7b: Actl7b<tm1(KOMP)Vlcg>/Actl7b<tm1(KOMP)Vlcg> PMID:36617158
- Acvr2a: Acvr2a<tm1Zuk>/Acvr2a<tm1Zuk> PMID:11416011
- Adad2: Adad2<em1Shnk>/Adad2<em1Shnk> PMID:36930220; Adad2<em2Shnk>/Adad2<em2Shnk> PMID:36930220; Adad2<em2Osb>/Adad2<em2Osb> PMID:36698249
- Adamts16: Adamts16<em2(IMPC)H>/Adamts16<em2(IMPC)H> PMID:31748609; Adamts16<em1(IMPC)H>/Adamts16<em1(IMPC)H> PMID:31748609
- Adgb: Adgb<tm1d(KOMP)Wtsi>/Adgb<tm1d(KOMP)Wtsi> PMID:35700329
- Adipor2: Adipor2<tm1Dgen>/Adipor2<tm1Dgen>; Adipor2<tm1Dgen>/Adipor2<tm1Dgen> PMID:17327425
- Adra1b: Adra1b<tm1Cta>/Adra1b<tm1Cta> PMID:17951539
- Ago4: Ago4<tm1.1Peco>/Ago4<tm1.1Peco> PMID:22863743
- Ahr: Ahr<tm1.2Arte>/Ahr<tm1.2Arte> PMID:24174576
- Akap9: Akap9<repro12>/Akap9<repro12>
- Alk: Alk<tm1.1Rhp>/Alk<tm1.1Rhp> PMID:25955180
- Alkbh1: Alkbh1<tm1Klng>/Alkbh1<tm1Klng> PMID:21072209
- Alkbh5: Alkbh5<tm1.1Klng>/Alkbh5<tm1.1Klng> PMID:23177736
- Ankrd31: Ankrd31<em1Flor>/Ankrd31<em1Flor> PMID:34820371; Ankrd31<em2Flor>/Ankrd31<em2Flor> PMID:34820371; Ankrd31<em3Flor>/Ankrd31<em3Flor> PMID:34820371; 3 more
- Ar: Ar<tm1.1Verh>/Y PMID:14745012; Ar<tm1Reb>/Y PMID:14701682; Ar<tm4(AR)Dmr>/Y PMID:16400023; 3 more
- Arl4a: Arl4a<tm1Asch>/Arl4a<tm1Asch> PMID:11909968
- Arsa: Arsa<tm1Gie>/Arsa<tm1Gie> PMID:21965315
- Aspm: Aspm<Gt(AJ0069)Wtsi>/Aspm<Gt(AJ0069)Wtsi> PMID:20823249; Aspm<Gt(AA0137)Wtsi>/Aspm<Gt(AA0137)Wtsi> PMID:20823249
- Asz1: Asz1<tm1Zuk>/Asz1<tm1Zuk> PMID:19730684
- Atat1: Atat1<tm1.2Phep>/Atat1<tm1.2Phep> PMID:23748901
- Atr: Atr<tm1Ofc>/Atr<tm1Ofc> PMID:19620979
- Axdnd1: Axdnd1<em1Ktmr>/Axdnd1<em1Ktmr> PMID:35386379
- Bax: Bax<tm1Sjk>/Bax<tm1Sjk> PMID:16270031
- Bcl2l2: Bcl2l2<Gt(ROSA)41Sor>/Bcl2l2<Gt(ROSA)41Sor> PMID:11420255
- Bco2: Bco2<tm1Dnp>/Bco2<tm1Dnp> PMID:20962153
- Bcorl1: Bcorl1<em1Nju>/Y PMID:32376790
- Bmal1: Bmal1<tm1Bra>/Bmal1<tm1Bra> PMID:16847346
- Bmi1: Bmi1<tm1Brn>/Bmi1<tm1Brn> PMID:29559852
- Bmp8b: Bmp8b<tm1Blh>/Bmp8b<tm1Blh> PMID:8682296
- Bmyc: Bmyc<tm1Mpo>/Bmyc<tm1Mpo> PMID:22869780
- Boll: Boll<tm1Eyx>/Boll<tm1Eyx> PMID:20335278
- Brd7: Brd7<tm1.2Ligy>/Brd7<tm1.2Ligy> PMID:26878912
- Brdt: Brdt<tm1a(EUCOMM)Wtsi>/Brdt<tm1a(EUCOMM)Wtsi> PMID:26994494
- Brip1: Brip1<Gt(RRI409)Byg>/Brip1<Gt(RRI409)Byg> PMID:26490168
- Bsg: Bsg<tm1Tmu>/Bsg<tm1Tmu> PMID:23727514
- Btbd18: Btbd18<tm1Dean>/Btbd18<tm1Dean> PMID:28292424
- Bub1: Bub1<tm3.1Jvd>/Bub1<tm3.1Jvd> PMID:23209306
- Cadm1: Cadm1<tm1Mrkm>/Cadm1<tm1Mrkm> PMID:16612000
- Camk4: Camk4<tm1Arm>/Camk4<tm1Arm> PMID:10932193
- Canx: Canx<tm1.1Osb>/Canx<tm1.1Osb> PMID:26388295
- Cbfa2t2: Cbfa2t2<em1Dare>/Cbfa2t2<em1Dare> PMID:27281218
- Ccdc183: Ccdc183<em1Osb>/Ccdc183<em1Osb> PMID:37882665
- Ccna1 (cyclin A1): Ccna1<tm1Djw>/Ccna1<tm1Djw> PMID:9843212; Ccna1<tm1Coll>/Ccna1<tm1Coll> PMID:15047941
- Ccnd2: Ccnd2<tm1Wbg>/Ccnd2<tm1Wbg> PMID:8945475
- Cdk4: Cdk4<tm1Bbd>/Cdk4<tm1Bbd> PMID:10319860
- Cdkn2a: Cdkn2a<tm1Cjs>/Cdkn2a<tm1Cjs> PMID:28652370; Cdkn2a<tm1Cjs>/Cdkn2a<tm1Cjs> PMID:19339492
- Cep131: Cep131<Gt(CC0635)Wtsi>/Cep131<Gt(CC0635)Wtsi> PMID:24415959
- Cep63: Cep63<Gt(EUCE0251h11)Hmgu>/Cep63<Gt(EUCE0251h11)Hmgu> PMID:26158450
- Cep70: Cep70<em1Qiao>/Cep70<em1Qiao> PMID:33980814
- Cfap119: Cfap119<em1Gaof>/Cfap119<em1Gaof> PMID:37601242
- Cfap65 (cilia and flagella associated protein 65): Cfap65<em1Yqt>/Cfap65<em1Yqt> PMID:34231842
- Chd7: Chd7<Whi>/Chd7<+> PMID:19809474
- Chtf18: Chtf18<tm1.1KhK>/Chtf18<tm1.1KhK> PMID:23133398
- Cib1: Cib1<tm1Prse>/Cib1<tm1Prse> PMID:16982698
- Cib4: Cib4<em1Osb>/Cib4<em1Osb> PMID:32430498
- Cnbd2: Cnbd2<tm1Dwac>/Cnbd2<tm1Dwac> PMID:24339785
- Cnot7: Cnot7<tm1Jpr>/Cnot7<tm1Jpr> PMID:15199137
- Cpeb1: Cpeb1<tm1Rcht>/Cpeb1<tm1Rcht> PMID:11702780
- Crem: Crem<tm1Saco>/Crem<tm1Saco> PMID:8600390
- Crisp4: Crisp4<tm1(icre)Mpo>/Crisp4<tm1(icre)Mpo> PMID:21865554
- Csnk1g2: Csnk1g2<em1Xidw>/Csnk1g2<em1Xidw> PMID:33206046
- Cst8: Cst8<tm1Itl>/Cst8<tm1Itl> PMID:20811015
- Ctsl: Ctsl<fs>/Ctsl<fs> PMID:12533435
- Cul4a: Cul4a<tm1.2Pra>/Cul4a<tm1.2Pra> PMID:21291880
- Cyp19a1 (cytochrome P450, family 19, subfamily a, polypeptide 1): Cyp19a1<tm1Esi>/Cyp19a1<tm1Esi> PMID:10393934
- Dbf: Dbf/Dbf<+> PMID:9062079
- Ddhd1: Ddhd1<tm1.1Katn>/Ddhd1<tm1.1Katn> PMID:24599962
- Ddx25: Ddx25<tm1Mld>/Ddx25<tm1Mld> PMID:15096601
- Dedd: Dedd<tm1Tmiy>/Dedd<tm1Tmiy> PMID:17283331
- Dhh: Dhh<tm1Amc>/Dhh<tm1Amc> PMID:11090455
- Dmc1: Dmc1<tm1Jcs>/Dmc1<tm1Jcs> PMID:9660953
- Dmrtc2: Dmrtc2<tm1.2Zark>/Dmrtc2<tm1.2Zark> PMID:17447844
- Dnd1: Dnd1<Ter>/Dnd1<Ter> PMID:3860691; Dnd1<tm1Na>/Dnd1<Ter> PMID:23773267
- Dnmt3c: Dnmt3c<rahu>/Dnmt3c<rahu> PMID:28854222; Dnmt3c<em1Sky>/Dnmt3c<rahu> PMID:28854222; Dnmt3c<em4Sky>/Dnmt3c<rahu> PMID:28854222; 2 more
- Dpy19l2: Dpy19l2<tm1Lex>/Dpy19l2<tm1Lex> PMID:22764053
- Dynlt2a1: Dynlt2a1<tm1June>/Dynlt2a1<tm1June> PMID:19778998
- E2f1: E2f1<tm1Njd>/E2f1<tm1Njd> PMID:8653789
- Egr1: Egr1<tm1Pch>/Egr1<tm1Pch> PMID:9440815
- Egr4: Egr4<tm1Jmi>/Egr4<tm1Jmi> PMID:10529423
- Ehd1: Ehd1<tm1.2Haba>/Ehd1<tm1.2Haba> PMID:20359371
- Ehd4: Ehd4<tm1.1Haba>/Ehd4<tm1.1Haba> PMID:20213691
- Eif2s2: Eif2s2<Gt(XH413)Byg>/Eif2s2<+> PMID:19168544
- Eif2s3y: X/Eif2s3y<em2Asah> PMID:25579647; X/Eif2s3y<em#Asah> PMID:25579647
- Eif4g3: Eif4g3<repro8>/Eif4g3<repro8> PMID:20430745
- Elovl2: Elovl2<tm1Jaco>/Elovl2<tm1Jaco> PMID:21106902
- Emc10: Emc10<tm1.2Smoc>/Emc10<tm1.2Smoc> PMID:29659949
- Eno4: Eno4<Gt(RRF299)Byg>/Eno4<Gt(RRF299)Byg> PMID:23446454
- Epb41l2 (erythrocyte membrane protein band 4.1 like 2): Epb41l2<Gt(AL0682)Wtsi>/Epb41l2<Gt(AL0682)Wtsi> PMID:21482674
- Esr1: Esr1<tm1Ksk>/Esr1<tm1Ksk> PMID:8248223
- Etv5 (ets variant 5): Etv5<tm1Kmm>/Etv5<tm1Kmm> PMID:18032421; Etv5<sco>/Etv5<sco> PMID:24204802
- Exo1: Exo1<tm2Wed>/Exo1<tm2Wed> PMID:23754438
- Faap100: Faap100<em1Jzc>/Faap100<em1Jzc> PMID:37580696
- Fads2: Fads2<tm1Wst>/Fads2<tm1Wst> PMID:19172737
- Fam170a: Fam170a<em1Osb>/Fam170a<em1Osb> PMID:32588889
- Fanca: Fanca<tm1.1Wong>/Fanca<tm1.1Wong> PMID:12913077
- Fancc: Fancc<tm1Mgo>/Fancc<tm1Mgo> PMID:8704201
- Fance: Fance<Tg(Tyr)2364E-2a2Ove>/Fance<Tg(Tyr)2364E-2a2Ove> PMID:27486799
- Fancg: Fancg<tm1Ada>/Fancg<tm1Ada> PMID:11719385
- Fanci: Fanci<em2Szh>/Fanci<em2Szh> PMID:34373449
- Far1: Far1<em1(IMPC)Wtsi>/Far1<em1(IMPC)Wtsi> PMID:37039784
- Fbxo38: Fbxo38<em1Crmk>/Fbxo38<em1Crmk> PMID:35769260
- Fbxo43: Fbxo43<tm1.2Kald>/Fbxo43<tm1.2Kald> PMID:28723571
- Fbxo7: Fbxo7<tm1a(EUCOMM)Wtsi>/Fbxo7<tm1a(EUCOMM)Wtsi> PMID:30840666
- fit5: fit5<1R>/fit5<1R>
- Fndc3a: Fndc3a<sys>/Fndc3a<sys> PMID:1759682
- Foxa3: Foxa3<tm1Khk>/Foxa3<tm1Khk> PMID:17488644
- Fshb: Fshb<tm1Zuk>/Fshb<tm1Zuk> PMID:11416011
- Fshr: Fshr<tm1Mha>/Fshr<tm1Mha> PMID:10803590; Fshr<tm1Saco>/Fshr<tm1Saco> PMID:10775161; Fshr<tm1Saco>/Fshr<tm1Saco> PMID:11466221
- Fyn: Fyn<tm1Yik>/Fyn<tm1Yik> PMID:11751285
- Gal: Gal<tm1Wyn>/Gal<tm1Wyn> PMID:12845222
- Gal3st1: Gal3st1<tm1Kho>/Gal3st1<tm1Kho> PMID:11917099
- Ggnbp2: Ggnbp2<Gt(IST12476F10)Tigm>/Ggnbp2<Gt(IST12476F10)Tigm> PMID:28823874
- Ggt1: Ggt1<tm1Zuk>/Ggt1<tm1Zuk> PMID:11089562
- Ghr (growth hormone receptor): Ghr<tm1Jjk>/Ghr<tm1Jjk> PMID:10067829
- Gja1: Gja1<tm2(Gjb1)Kwi>/Gja1<tm2(Gjb1)Kwi> PMID:10996788; Gja1<tm3(Gja5)Kwi>/Gja1<tm3(Gja5)Kwi> PMID:10996788; Gja1<tm7(Gja2)Kwi>/Gja1<tm7(Gja2)Kwi> PMID:17408477
- Gnrhr: Gnrhr<hh>/Gnrhr<hh> PMID:15625238; Gnrhr<Gt(181A6)Cmhd>/Gnrhr<Gt(181A6)Cmhd> PMID:20068010; Gnrhr<hh>/Gnrhr<hh> PMID:22918878; 1 more
- Golga2: Golga2<tm1.2Baos>/Golga2<tm1.2Baos> PMID:28055014
- Golga3: Golga3<repro27>/Golga3<repro27>
- Gpat2: Gpat2<tm1.1Nkn>/Gpat2<tm1.1Nkn> PMID:30951587
- Gprc6a (G protein-coupled receptor, family C, group 6, member A): Gprc6a<tm1Ldq>/Gprc6a<tm1Ldq> PMID:19050760
- Gt(ROSA)26Sor: Gt(ROSA)26Sor<tm1(RNU6-RNAi:Rad18)Wbaa>/Gt(ROSA)26Sor<+> PMID:21807948
- Gtf2a1: Gtf2a1<tm1.1Jjdh>/Gtf2a1<tm1.1Jjdh> PMID:24176642
- Guf1: Guf1<tm1.1Nju>/Guf1<tm1.1Nju> PMID:27065197
- Gy (gyro deletion region): Gy/Y PMID:3460077
- Hadh (hydroxyacyl-Coenzyme A dehydrogenase): Hadh<em1Jgao>/Hadh<em1Jgao> PMID:36398584
- Henmt1: Henmt1<pin>/Henmt1<pin> PMID:26496356
- Hip1: Hip1<tm1Tsr>/Hip1<tm1Tsr> PMID:11604514
- Hmga2: Hmga2<em1Sson>/Hmga2<em1Sson> PMID:34878116
- Hormad1: Hormad1<tm1Rajk>/Hormad1<tm1Rajk> PMID:21079677; Hormad1<tm1Kura>/Hormad1<tm1Kura> PMID:22530760
- Hormad2: Hormad2<tm1Kura>/Hormad2<tm1Kura> PMID:23039116
- Hsd17b3 (hydroxysteroid (17-beta) dehydrogenase 3): Hsd17b3<tm1.2Mpo>/Hsd17b3<tm1.2Mpo> PMID:32190925
- Hsf2 (heat shock factor 2): Hsf2<tm1Miv>/Hsf2<tm1Miv> PMID:14994269; Hsf2<tm1Mmr>/Hsf2<tm1Mmr> PMID:12032072
- Hsf5: Hsf5<em1Asla>/Hsf5<em1Asla> PMID:37206036
- Hsp90aa1: Hsp90aa1<Gt(XE444)Byg>/Hsp90aa1<Gt(XE444)Byg> PMID:21209834
- Hspa2: Hspa2<tm1Dix>/Hspa2<tm1Dix> PMID:8622925
- Hspa4: Hspa4<tm1Imad>/Hspa4<tm1Imad> PMID:21487003
- Hspbp1: Hspbp1<tm1Jhoh>/Hspbp1<tm1Jhoh> PMID:24899640
- Ide: Ide<tm1a(EUCOMM)Wtsi>/Ide<tm1a(EUCOMM)Wtsi> PMID:30807788; Ide<tm1a(EUCOMM)Wtsi>/Ide<+> PMID:30807788
- Ing2: Ing2<tm1.1Ccha>/Ing2<tm1.1Ccha> PMID:21124965
- Inhba: Inhba<tm2Zuk>/Inhba<tm2Zuk> PMID:10932194; Inhba<tm1Zuk>/Inhba<tm2Zuk> PMID:10932194
- Islr: Islr<tm1b(EUCOMM)Wtsi>/Islr<tm1b(EUCOMM)Wtsi> PMID:26924503
- Katnal1: Katnal1<1H>/Katnal1<1H> PMID:22654668
- Kctd13: Kctd13<em1Djla>/Kctd13<em1Djla> PMID:36196997
- Kctd19: Kctd19<em1Osb>/Kctd19<em1Osb> PMID:33961623
- Kdm3a: Kdm3a<tm1Jxu>/Kdm3a<tm1Jxu> PMID:19910458
- Kif18a: Kif18a<tm1Zgwg>/Kif18a<tm1Zgwg> PMID:20981276
- Kiss1: Kiss1<tm1Coll>/Kiss1<tm1Coll> PMID:17563351; Kiss1<tm1Rla>/Kiss1<tm1Rla> PMID:17595229
- Kiss1r: Kiss1r<tm1Coll>/Kiss1r<tm1Coll> PMID:14573733; Kiss1r<tm1Gstn>/Kiss1r<tm1Gstn> PMID:14652023; Kiss1r<tm1Rla>/Kiss1r<tm1Rla> PMID:17595229; 2 more
- Kit: Kit<tm1Alf>/Kit<+> PMID:12406368
- Kitl: Kitl<tm2.1Pbes>/Kitl<tm2.1Pbes> PMID:19874813; Kitl<tm3.1Pbes>/Kitl<tm3.1Pbes> PMID:19874813
- Knstrn (kinetochore-localized astrin/SPAG5 binding): Knstrn<tm1d(KOMP)Wtsi>/Knstrn<tm1d(KOMP)Wtsi> PMID:26667018
- Kpna6: Kpna6<tm1Bdr>/Kpna6<tm1Bdr> PMID:34473250
- Lama2: Lama2<dy>/Lama2<dy> PMID:1301630
- Lancl1: Lancl1<tm1.1Pfw>/Lancl1<tm1.1Pfw> PMID:35469022
- Lep: Lep<ob>/Lep<ob> PMID:12000791
- Lgals3: Lgals3<tm1Ftl>/Lgals3<tm1Ftl> PMID:33507326
- Lhcgr: Lhcgr<tm1Hht>/Lhcgr<tm1Hht> PMID:11145748; Lhcgr<tm1Zmlei>/Lhcgr<tm1Zmlei> PMID:11145749; Lhcgr<tm1.1Pnara>/Lhcgr<+> PMID:23861372
- Limk2: Limk2<tm1.1Tnak>/Limk2<tm1.1Tnak> PMID:11784110
- Lipe: Lipe<tm1Gam>/Lipe<tm1Gam> PMID:11564684
- Lrguk: Lrguk<Kaos>/Lrguk<Kaos> PMID:25781171
- M1ap: M1ap<Gt(RRO290)Byg>/M1ap<Gt(RRO290)Byg> PMID:23269666
- Mad2l2: Mad2l2<repro22>/Mad2l2<repro22>; Mad2l2<tm1Ymu>/Mad2l2<tm1Ymu> PMID:23463509
- Map2: Map2<repro4>/Map2<repro4>; Map2<repro4>/Map2<repro4> PMID:24501684
- Map7: Map7<mshi>/Map7<mshi> PMID:19329343; Map7<Gt(ROSABetageo)1Sor>/Map7<mshi> PMID:19329343; Map7<Gt(ROSABetageo)1Sor>/Map7<Gt(ROSABetageo)1Sor> PMID:19329343
- Mark2: Mark2<Gt(pSABetageo)38Bss>/Mark2<Gt(pSABetageo)38Bss> PMID:10491259
- Mcm8: Mcm8<tm1.1Geno>/Mcm8<tm1.1Geno> PMID:22771120
- Mei4: Mei4<tm1Bdm>/Mei4<tm1Bdm> PMID:20551173
- Meiob (meiosis specific with OB domains): Meiob<tm1.1Ics>/Meiob<tm1.1Ics> PMID:24068956
- Mkrn2: Mkrn2<tm1.1Bhj>/Mkrn2<tm1.1Bhj> PMID:28008940
- Mlx: Mlx<tm1.2Rne>/Mlx<tm1.2Rne> PMID:34669700
- Mns1: Mns1<tm1Jw>/Mns1<tm1Jw> PMID:22396656
- Morc2b: Morc2b<tm1Jw>/Morc2b<tm1Jw> PMID:29329290
- Mov10l1: Mov10l1<tm1.2Eno>/Mov10l1<tm1.2Eno> PMID:20547853; Mov10l1<tm1.2Jw>/Mov10l1<tm1.2Jw> PMID:20534472
- Mrnip: Mrnip<em1Nju>/Mrnip<em1Nju> PMID:33689881
- Msh4: Msh4<tm1Wed>/Msh4<tm1Wed> PMID:10809667
- Msh5: Msh5<tm1Htr>/Msh5<tm1Htr> PMID:10072381
- Mtmr14: Mtmr14<tm1Ckq>/Mtmr14<tm1Ckq> PMID:30412589
- Mybl1 (Myb proto-oncogene like 1): Mybl1<tm1Epr>/Mybl1<tm1Epr> PMID:9109487
- Nabp1: Nabp1<tm1.1Kkha>/Nabp1<tm1.1Kkha> PMID:25917330
- Nanos2: Nanos2<tm1Ysa>/Nanos2<tm1Ysa> PMID:12947200
- Nanos3: Nanos3<tm1Ysa>/Nanos3<tm1Ysa> PMID:12947200
- Ncoa2: Ncoa2<tm1.2Ipc>/Ncoa2<tm1.2Ipc> PMID:12138202
- Ndrg3: Ndrg3<em1Qshi>/Ndrg3<+> PMID:28290521
- Nfe2l2: Nfe2l2<tm1Ywk>/Nfe2l2<tm1Ywk> PMID:20692336
- Nkx2-1: Nkx2-1<tm1Shk>/Nkx2-1<tm1Shk> PMID:12399445
- Nos1: Nos1<tm2Plh>/Nos1<tm2Plh> PMID:12072412
- Nphp1: Nphp1<tm1.1Hung>/Nphp1<tm1.1Hung> PMID:18684731
- Nr0b1: Nr0b1<tm1.1Lja>/Y PMID:11564714
- Nr0b2: Nr0b2<tm1.1Auw>/Nr0b2<tm1.1Auw> PMID:17289919
- Nr2c2: Nr2c2<tm1Chc>/Nr2c2<tm1Chc> PMID:15199144
- Nr5a1: Nr5a1<tm1.1Hain>/Nr5a1<tm1.1Hain> PMID:21820362
- Nxf2: Nxf2<tm1.2Jw>/Y PMID:19345203
- Odf4: Odf4<em1Ktos>/Odf4<em1Ktos> PMID:36804949
- olt: olt/olt PMID:1399832
- Orai1: Orai1<Gt(XL922)Byg>/Orai1<Gt(XL922)Byg> PMID:26969191
- Otx2: Otx2<tm1Pas>/Otx2<+> PMID:23811236
- Ovol1: Ovol1<tm1Efu>/Ovol1<tm1Efu> PMID:9808631
- Pafah1b2: Pafah1b2<tm1Arai>/Pafah1b2<tm1Arai> PMID:12551946; Pafah1b2<Gt(Betageo)1Cla>/Pafah1b2<Gt(Betageo)1Cla> PMID:12775763
- Papolb: Papolb<tm1Tba>/Papolb<tm1Tba> PMID:12471261
- Patz1: Patz1<tm1Pchi>/Patz1<tm1Pchi> PMID:18241078
- Pax8: Pax8<tm1Pgr>/Pax8<tm1Pgr> PMID:17210747
- Pcsk1 (proprotein convertase subtilisin/kexin type 1): Pcsk1<N222D>/Pcsk1<N222D> PMID:16644867
- Phf13: Phf13<Gt(XB691)Byg>/Phf13<Gt(XB691)Byg> PMID:21852425
- Pias2: Pias2<Gt(pT1Betageo)1Ruiz>/Pias2<Gt(pT1Betageo)1Ruiz> PMID:15956336
- Pick1: Pick1<tm1Rlh>/Pick1<tm1Rlh> PMID:19258705
- Pik3cb: Pik3cb<tm1.1Ehi>/Pik3cb<tm1.1Ehi> PMID:20053680
- Pin1: Pin1<tm1Tuc>/Pin1<tm1Tuc> PMID:11805292
- Piwil1: Piwil1<tm1Hfl>/Piwil1<tm1Hfl> PMID:12062093
- Piwil2: Piwil2<tm1Nkn>/Piwil2<tm1Nkn> PMID:14736746
- Piwil4: Piwil4<tm2.1Doca>/Piwil4<tm2.1Doca> PMID:22020280
- Pldi: Pldi<tm1.2Ploen>/Pldi<tm1.2Ploen> PMID:19733073
- Plk4: Plk4<m1Lja>/Plk4<+> PMID:21791561
- Pold3: Pold3<em1Linl>/Pold3<+> PMID:29447390
- Ppp2r1b (protein phosphatase 2, regulatory subunit A, beta): Ppp2r1b<tm1.2Yxy>/Ppp2r1b<tm1.2Yxy> PMID:33913576
- Pramel13: Pramel13<em2Dean>/Pramel13<em2Dean> PMID:31729367
- Prdm1: Prdm1<tm1.1Clme>/Prdm1<tm1.1Liz> PMID:19737919
- Prdm9: Prdm9<tm1Ymat>/Prdm9<tm1Ymat> PMID:16292313; Prdm9<repro7>/Prdm9<repro7>; Prdm9<M1045Lja>/Prdm9<M1045Lja> PMID:22258617; 1 more
- Prdx4: Prdx4<tm1.1Jufu>/Y PMID:19105792
- Prokr2: Prokr2<tm1Api>/Prokr2<tm1Api> PMID:16537498
- Prr19 (proline rich 19): Prr19<em1Atot>/Prr19<em1Atot> PMID:32555348
- Psap: Psap<tm1Suz>/Psap<tm1Suz> PMID:11105903
- Psma8: Psma8<em1Yuc>/Psma8<em1Yuc> PMID:31358751
- Ptdss2: Ptdss2<Gt(KST314)Byg>/Ptdss2<Gt(KST314)Byg> PMID:12361952
- Pth2: Pth2<tm1Vlcg>/Pth2<tm1Vlcg> PMID:18483145
- Ptp4a2: Ptp4a2<Gt(AQ0673)Wtsi>/Ptp4a2<Gt(AQ0673)Wtsi> PMID:22791713
- Pttg1: Pttg1<tm1Sme>/Pttg1<tm1Sme> PMID:11682618
- Pum1: Pum1<tm1.2Hfl>/Pum1<tm1.2Hfl> PMID:22342750
- Pum2: Pum2<Gt(XE772)Byg>/Pum2<Gt(XE772)Byg> PMID:17219433
- Rabl2: Rabl2<mot>/Rabl2<mot> PMID:23055941
- Rad18: Rad18<tm1Stat>/Rad18<tm1Stat> PMID:19068231
- Rad21l: Rad21l<tm1Yow>/Rad21l<tm1Yow> PMID:24589552
- Rad51ap2: Rad51ap2<em1Qsh>/Rad51ap2<em1Qsh> PMID:35020426
- Rad51c: Rad51c<tm1Sks>/Rad51c<+> PMID:17312021; Rad51c<tm1Sks>/Rad51c<tm1.1Sks> PMID:17312021
- Rbm46: Rbm46<em1Rpc>/Rbm46<em1Rpc> PMID:36129965
- Rbm5: Rbm5<sda>/Rbm5<sda> PMID:23935508
- Rec114 (REC114 meiotic recombination protein): Rec114<tm1(KOMP)Wtsi>/Rec114<tm1(KOMP)Wtsi> PMID:30569039; Rec114<tm1.2(KOMP)Wtsi>/Rec114<tm1.2(KOMP)Wtsi> PMID:30569039
- repro14: repro14/repro14
- repro19: repro19/repro19
- repro20: repro20/repro20
- repro21: repro21/repro21
- repro26: repro26/repro26
- repro36: repro36/repro36
- repro46: repro46/repro46
- Rhobtb3: Rhobtb3<tm1a(KOMP)Wtsi>/Rhobtb3<tm1a(KOMP)Wtsi> PMID:24923387
- Rimklb: Rimklb<em1Matak>/Rimklb<em1Matak> PMID:33633267
- Rnf138: Rnf138<tm1.1Lwan>/Rnf138<tm1.1Lwan> PMID:28518149
- Rnf212 (ring finger protein 212): Rnf212<repro57>/Rnf212<repro57>
- Rnf216: Rnf216<tm1b(EUCOMM)Wtsi>/Rnf216<tm1b(EUCOMM)Wtsi> PMID:30649198; Rnf216<em1Lijd>/Rnf216<em1Lijd> PMID:33724554
- Ror2: Ror2<tm1Anec>/Ror2<tm1Anec> PMID:18353862
- Rpl39l (ribosomal protein L39-like): Rpl39l<em1Hqi>/Rpl39l<em1Hqi> PMID:34825148
- Rxfp1: Rxfp1<tm1Jgo>/Rxfp1<tm1Jgo> PMID:14701741
- Rxfp2: Rxfp2<m1Lja>/Rxfp2<m1Lja> PMID:20963592
- Safb: Safb<tm1So>/Safb<tm1So> PMID:15798188
- Scaper: Scaper<tm1a(EUCOMM)Hmgu>/Scaper<tm1a(EUCOMM)Hmgu> PMID:32510560
- Septin12: Septin12<tm1.1Plk>/Septin12<+> PMID:19359518
- Sh2b1: Sh2b1<tm1Ayos>/Sh2b1<tm1Ayos> PMID:11940664
- Shcbp1l: Shcbp1l<tm1a(KOMP)Wtsi>/Shcbp1l<tm1a(KOMP)Wtsi> PMID:24557841
- Shoc1: Shoc1<tm2Rjpz>/Shoc1<tm2Rjpz> PMID:29742103
- Sirt1: Sirt1<tm1Mcby>/Sirt1<tm1Mcby> PMID:12482959
- Slc19a2: Slc19a2<tm1Gelb>/Slc19a2<tm1Gelb> PMID:14738878
- Slc25a31: Slc25a31<tm1Nte>/Slc25a31<tm1Nte> PMID:17681941
- Smc1b: Smc1b<tm1Jess>/Smc1b<tm1Jess> PMID:15146193; Smc1b<m1Ham>/Smc1b<m1Ham> PMID:19491376
- Snord50a: Snord50a/Snord50b<tm1.1Soen>/Snord50a/Snord50b<tm1.1Soen> PMID:23991050
- Snord50b: Snord50a/Snord50b<tm1.1Soen>/Snord50a/Snord50b<tm1.1Soen> PMID:23991050
- Snrpe: Snrpe<M1157Lja>/Snrpe<+> PMID:22258617
- Sohlh1: Sohlh1<tm1Rajk>/Sohlh1<tm1Rajk> PMID:16564520
- Sohlh2: Sohlh2<tm1Fkh>/Sohlh2<tm1Fkh> PMID:18339773
- Sox3: Sox3<tm1.1Lja>/Y PMID:14585968
- Sox30: Sox30<em1Laye>/Sox30<em1Laye> PMID:29866902
- Sox8: Sox8<tm1Mkob>/Sox8<tm1Mkob> PMID:18342849
- Spast: Spast<tm1a(KOMP)Wtsi>/Spast<tm1a(KOMP)Wtsi> PMID:36971361
- Spata16: Spata16<em2Osb>/Spata16<em2Osb> PMID:29065458
- Spata2: Spata2<em1Jliu>/Spata2<em1Jliu> PMID:29025062
- Spata20: Spata20<Tn(pb-Act-RFP)1.1Zhu>/Spata20<Tn(pb-Act-RFP)1.1Zhu> PMID:29247744
- Spata22: Spata22<repro42>/Spata22<repro42> PMID:22011390; Spata22<tm1a(KOMP)Wtsi>/Spata22<tm1a(KOMP)Wtsi> PMID:28297563; Spata22<shani>/Spata22<shani> PMID:32388826
- Spink2: Spink2<Gt(327A6)Cmhd>/Spink2<Gt(327A6)Cmhd> PMID:21705336
- Spmap2: Spmap2<Tg(PDE5A)1Ynk>/Spmap2<Tg(PDE5A)1Ynk> PMID:10747865
- Spmip7: Spmip7<tm1Itl>/Spmip7<tm1Itl> PMID:29700843
- Spo11: Spo11<tm1Mjn>/Spo11<tm1Mjn> PMID:11106739
- Sppl2c: Sppl2c<tm1.1(KOMP)Vlcg>/Sppl2c<tm1.1(KOMP)Vlcg> PMID:30733280
- Ssmem1: Ssmem1<em1Osb>/Ssmem1<em1Osb> PMID:32301969
- Stk35: Stk35<tm1Kll>/Stk35<tm1Kll> PMID:29970477
- Strbp: Strbp<Gt(pGT1.8geo)8Pgr>/Strbp<Gt(pGT1.8geo)8Pgr> PMID:11336498
- Stub1: Stub1<tm1Cpat>/Stub1<tm1Cpat> PMID:24113144
- Stx2: Stx2<tm1Dcru>/Stx2<tm1Dcru> PMID:16710473; Stx2<repro34>/Stx2<repro34>
- Sult1e1: Sult1e1<tm1Song>/Sult1e1<tm1Song> PMID:11713234
- Sun1 (Sad1 and UNC84 domain containing 1): Sun1<tm1.1Ktj>/Sun1<tm1.1Ktj> PMID:19211677
- Swsap1: Swsap1<em1Mjn>/Swsap1<em1Mjn> PMID:30305635
- Syce2: Syce2<Gt(FHCRC-GT-S8-7E1)Sor>/Syce2<Gt(FHCRC-GT-S8-7E1)Sor> PMID:17339376
- Sycp1: Sycp1<tm1Aps>/Sycp1<tm1Aps> PMID:15937223
- Sycp2: Sycp2<tm1Jw>/Sycp2<tm1Jw> PMID:16717126
- Sycp3: Sycp3<tm1Hoog>/Sycp3<tm1Hoog> PMID:10678170
- Taf4b: Taf4b<tm1Rtj>/Taf4b<tm1Rtj> PMID:15774719
- Taf7l: Taf7l<tm1.1Jw>/Y PMID:17242199
- Tasp1 (taspase, threonine aspartase 1): Tasp1<tm1.1Jjdh>/Tasp1<tm1.1Jjdh> PMID:24176642
- Tbc1d20: Tbc1d20<bs>/Tbc1d20<bs> PMID:3955134
- Tbpl1: Tbpl1<tm1Rgr>/Tbpl1<tm1Rgr> PMID:11352070
- Tcfl5: Tcfl5<tm1.1Frem>/Tcfl5<tm1.1Frem> PMID:35768632
- Tdrd12 (tudor domain containing 12): Tdrd12<repro23>/Tdrd12<repro23> PMID:19897936
- Tdrd5: Tdrd5<tm1Sait>/Tdrd5<tm1Sait> PMID:21383078
- Tdrd9: Tdrd9<tm1.1Chum>/Tdrd9<tm1.1Chum> PMID:20059948
- Terb2: Terb2<em1Leim>/Terb2<em1Leim> PMID:30718482; Terb2<em2Leim>/Terb2<em2Leim> PMID:30718482
- Tert: Tert<tm3Rdp>/Tert<tm3Rdp> PMID:22341455
- Tesmin: Tesmin<em1Osb>/Tesmin<em1Osb> PMID:31916570; Tesmin<em2Qsh>/Tesmin<em2Qsh> PMID:34388164; Tesmin<em1Qsh>/Tesmin<em1Qsh> PMID:34388164
- Tex14: Tex14<tm1Zuk>/Tex14<tm1Zuk> PMID:16549803
- Tex15: Tex15<tm1Jw>/Tex15<tm1Jw> PMID:18283110
- Tex19.1: Tex19.1<tm1Hjc>/Tex19.1<tm1Hjc> PMID:18802469; Tex19.1<tm1.2Ics>/Tex19.1<tm1.2Ics> PMID:23674551
- Tex46: Tex46<em1Ncvc>/Tex46<em1Ncvc> PMID:38516277
- Tkt: Tkt<tm1Jpi>/Tkt<+> PMID:12167708
- Tmem203: Tmem203<tm1.1Roml>/Tmem203<tm1.1Roml> PMID:25996873
- Tmf1: Tmf1<tm1Unir>/Tmf1<tm1Unir> PMID:20691678
- Tnf: Tnf<tm1Gkl>/Tnf<tm1Gkl> PMID:18832037
- Topaz1: Topaz1<tm1Ics>/Topaz1<tm1Ics> PMID:26358182
- Tpst2: Tpst2<grt>/Tpst2<grt> PMID:18075202
- Trim41: Trim41<tm1Osb>/Trim41<tm1Osb> PMID:35648791
- Trp53: Trp53<tm1Ldo>/Trp53<+> PMID:11780111
- Tsc22d3: Tsc22d3<tm1.2Hum>/Y PMID:22556341
- Tsga8: Tsga8<em1Ohbo>/Y PMID:33766931; Tsga8<em2Ohbo>/Tsga8<em2Ohbo> PMID:33766931
- Tspyl5: Tspyl5<em1Yuya>/Tspyl5<em1Yuya> PMID:38185096
- Ube2b: Ube2b<tm1Jhjh>/Ube2b<tm1Jhjh> PMID:8797826
- Ube3a: Ube3a<tm1Alb>/Ube3a<tm1Alb> PMID:11756548
- Upk1a: Upk1a<em2Mgef>/Upk1a<em2Mgef> PMID:36042152
- Usp17lc: Usp17lc<tm1Khb>/Usp17lc<+> PMID:22984479
- Utp14b: Utp14b<jsd>/Utp14b<jsd> PMID:3401545; Utp14b<jsd>/Utp14b<jsd> PMID:15289605
- Vdac3: Vdac3<em1Kei>/Vdac3<em1Kei> PMID:35228556
- Vgf: Vgf<tm1Srjs>/Vgf<tm1Srjs> PMID:10433265
- Vps54: Vps54<wr>/Vps54<wr> PMID:1955109
- Vrk1: Vrk1<Gt(RRR178)Byg>/Vrk1<Gt(RRR178)Byg> PMID:21277975
- Wdr62: Wdr62<tm3a(EUCOMM)Hmgu>/Wdr62<tm3a(EUCOMM)Hmgu> PMID:34059773
- Wfdc15a: Wfdc15a<em1Ohbo>/Wfdc15a<em1Ohbo> PMID:39222051; Wfdc15a<em2Ohbo>/Wfdc15a<em2Ohbo> PMID:39222051
- Xkr8: Xkr8<tm1.2Osa>/Xkr8<tm1.2Osa> PMID:31712393
- Xpa: Xpa<tm1Tnka>/Xpa<tm1Tnka> PMID:18790090
- Ythdc2: Ythdc2<ketu>/Ythdc2<ketu> PMID:29360036; Ythdc2<em1Sky>/Ythdc2<em1Sky> PMID:29360036; Ythdc2<em1Sky>/Ythdc2<ketu> PMID:29360036
- Zc3hc1: Zc3hc1<tm1.2Jduy>/Zc3hc1<tm1.2Jduy> PMID:22696294
- Zcwpw1: Zcwpw1<em1(IMPC)Tcp>/Zcwpw1<em1(IMPC)Tcp> PMID:32744506
- Zdhhc19: Zdhhc19<em1Mngx>/Zdhhc19<em1Mngx> PMID:34897408
- Zfp110: Zfp110<tm1Mpin>/Zfp110<tm1Mpin> PMID:10545116
- Zfp296: Zfp296<tm1Miya>/Zfp296<tm1Miya> PMID:28963472
- Zfp384: Zfp384<tm1Tnk>/Zfp384<tm1Tnk> PMID:15189450; Zfp384<tm1Tnk>/Zfp384<+> PMID:15189450
- Zswim7: Zswim7<em1Mjn>/Zswim7<em1Mjn> PMID:30305635

Phenotype: decreased testis weight
reduced average weight of the male reproductive glands
Identifier: MP:0004852
Synonyms: reduced testis weight
Parent terms: is a small testis; is a abnormal testis weight
